Organism: Homo sapiens
Source: Harmonizome dataset Phosphosite Textmining Biological Term Annotations
Set type: biological term
Association: protein-biological term associations by occurrence of biological term in abstracts of publications describing phosphosite on protein
Measurement: association by text-mining

Genes (136):
- ABL1 (ABL proto-oncogene 1, non-receptor tyrosine kinase)
- ACACA (acetyl-CoA carboxylase alpha)
- ADD1 (adducin 1)
- ADD3 (adducin 3)
- AKAP12 (A-kinase anchoring protein 12)
- AKT1 (AKT serine/threonine kinase 1)
- AKT2 (AKT serine/threonine kinase 2)
- ALK (ALK receptor tyrosine kinase)
- ARHGAP35 (Rho GTPase activating protein 35)
- ARRB1 (arrestin beta 1)
- ATF1 (activating transcription factor 1)
- ATF2 (activating transcription factor 2)
- BAD (BCL2 associated agonist of cell death)
- BCR (BCR activator of RhoGEF and GTPase)
- BLVRA (biliverdin reductase A)
- CAV1 (caveolin 1)
- CAV2 (caveolin 2)
- CCKBR (cholecystokinin B receptor)
- CCND2 (cyclin D2)
- CD3G (CD3 gamma subunit of T-cell receptor complex)
- CDC25C (cell division cycle 25C)
- CDC37 (cell division cycle 37, HSP90 cochaperone)
- CDK1 (cyclin dependent kinase 1)
- CDK2 (cyclin dependent kinase 2)
- CDK4 (cyclin dependent kinase 4)
- CDK6 (cyclin dependent kinase 6)
- CDKN1A (cyclin dependent kinase inhibitor 1A)
- CDKN1B (cyclin dependent kinase inhibitor 1B)
- CREB1 (cAMP responsive element binding protein 1)
- CREM (cAMP responsive element modulator)
- CSF1R (colony stimulating factor 1 receptor)
- CTNNB1 (catenin beta 1)
- CXCR4 (C-X-C motif chemokine receptor 4)
- DUSP1 (dual specificity phosphatase 1)
- DUSP6 (dual specificity phosphatase 6)
- EGFR (epidermal growth factor receptor)
- ELK1 (ETS transcription factor ELK1)
- EPOR (erythropoietin receptor)
- ERBB2 (erb-b2 receptor tyrosine kinase 2)
- ERF (ETS2 repressor factor)
- ESR1 (estrogen receptor 1)
- FGD1 (FYVE, RhoGEF and PH domain containing 1)
- FGF2 (fibroblast growth factor 2)
- FGFR1 (fibroblast growth factor receptor 1)
- FHIT (fragile histidine triad diadenosine triphosphatase)
- FLT3 (fms related receptor tyrosine kinase 3)
- FOS (Fos proto-oncogene, AP-1 transcription factor subunit)
- FOXO1 (forkhead box O1)
- FOXO3 (forkhead box O3)
- FOXO4 (forkhead box O4)
- GAB1 (GRB2 associated binding protein 1)
- GJA1 (gap junction protein alpha 1)
- GPI (glucose-6-phosphate isomerase)
- GSK3A (glycogen synthase kinase 3 alpha)
- GSK3B (glycogen synthase kinase 3 beta)
- H3-3B (H3.3 histone B)
- H3C1 (H3 clustered histone 1)
- HDGF (heparin binding growth factor)
- HMGN1 (high mobility group nucleosome binding domain 1)
- HSPB1 (heat shock protein family B (small) member 1)
- ID3 (inhibitor of DNA binding 3)
- IGF1R (insulin like growth factor 1 receptor)
- IL2RB (interleukin 2 receptor subunit beta)
- IL4R (interleukin 4 receptor)
- INPP5D (inositol polyphosphate-5-phosphatase D)
- INSR (insulin receptor)
- IRS1 (insulin receptor substrate 1)
- JAK1 (Janus kinase 1)
- JUN (Jun proto-oncogene, AP-1 transcription factor subunit)
- KDR (kinase insert domain receptor)
- KIT (KIT proto-oncogene, receptor tyrosine kinase)
- LMNB1 (lamin B1)
- LRP1 (LDL receptor related protein 1)
- MAP2K1 (mitogen-activated protein kinase kinase 1)
- MAP2K2 (mitogen-activated protein kinase kinase 2)
- MAP2K4 (mitogen-activated protein kinase kinase 4)
- MAP3K2 (mitogen-activated protein kinase kinase kinase 2)
- MAPK1 (mitogen-activated protein kinase 1)
- MAPK14 (mitogen-activated protein kinase 14)
- MAPK3 (mitogen-activated protein kinase 3)
- MAPK8 (mitogen-activated protein kinase 8)
- MET (MET proto-oncogene, receptor tyrosine kinase)
- MKNK1 (MAPK interacting serine/threonine kinase 1)
- MMP14 (matrix metallopeptidase 14)
- MTOR (mechanistic target of rapamycin kinase)
- MYB (MYB proto-oncogene, transcription factor)
- MYOD1 (myogenic differentiation 1)
- NDRG2 (NDRG family member 2)
- NF2 (NF2, moesin-ezrin-radixin like (MERLIN) tumor suppressor)
- NFKBIA (NFKB inhibitor alpha)
- NR3C1 (nuclear receptor subfamily 3 group C member 1)
- NR4A1 (nuclear receptor subfamily 4 group A member 1)
- PCBP1 (poly(rC) binding protein 1)
- PDE6G (phosphodiesterase 6G)
- PDGFRA (platelet derived growth factor receptor alpha)
- PDGFRB (platelet derived growth factor receptor beta)
- PIK3R1 (phosphoinositide-3-kinase regulatory subunit 1)
- PLCB1 (phospholipase C beta 1)
- POLDIP3 (DNA polymerase delta interacting protein 3)
- PPARG (peroxisome proliferator activated receptor gamma)
- PPP1R12A (protein phosphatase 1 regulatory subunit 12A)
- PRKAA1 (protein kinase AMP-activated catalytic subunit alpha 1)
- PRKCZ (protein kinase C zeta)
- PRKD1 (protein kinase D1)
- PTK2 (protein tyrosine kinase 2)
- PTK2B (protein tyrosine kinase 2 beta)
- PTMA (prothymosin alpha)
- PTPN11 (protein tyrosine phosphatase non-receptor type 11)
- PTPN6 (protein tyrosine phosphatase non-receptor type 6)
- PXN (paxillin)
- RAC1 (Rac family small GTPase 1)
- RAF1 (Raf-1 proto-oncogene, serine/threonine kinase)
- RAP1B (RAP1B, member of RAS oncogene family)
- RB1 (RB transcriptional corepressor 1)
- RET (ret proto-oncogene)
- RPS6 (ribosomal protein S6)
- RPS6KA1 (ribosomal protein S6 kinase A1)
- RPS6KA2 (ribosomal protein S6 kinase A2)
- RPS6KA3 (ribosomal protein S6 kinase A3)
- RPS6KA5 (ribosomal protein S6 kinase A5)
- RPS6KB1 (ribosomal protein S6 kinase B1)
- RPS6KB2 (ribosomal protein S6 kinase B2)
- RPTOR (regulatory associated protein of MTOR complex 1)
- SERPINA1 (serpin family A member 1)
- SHC1 (SHC adaptor protein 1)
- SMAD1 (SMAD family member 1)
- SPRY2 (sprouty RTK signaling antagonist 2)
- SRC (SRC proto-oncogene, non-receptor tyrosine kinase)
- STAT3 (signal transducer and activator of transcription 3)
- STAT5B (signal transducer and activator of transcription 5B)
- STAT6 (signal transducer and activator of transcription 6)
- STK3 (serine/threonine kinase 3)
- TAL1 (TAL bHLH transcription factor 1, erythroid differentiation factor)
- TFCP2 (transcription factor CP2)
- TXK (TXK tyrosine kinase)
- VAV1 (vav guanine nucleotide exchange factor 1)

Set: mitogenic
